KDM2A (lysine demethylase 2A)
Homo sapiens, ChEA3 tissue library, retina

Content: genes co-expressed with the factor in samples of this tissue

Co-expressed genes (300):
TSC1, CELF1, SETD5, PHF21A, NAA40, HIP1, SNRNP200, STRIP1, WASH5P, FBXO42, RBM33, RBM5, POGZ, ZBTB40, ZC3H11A, MSL2, CGN, SP1, CCDC93, ACIN1, PCGF3, EMSY, RBM6, PHC1, NR2C2,
WDR27, BSDC1, STAG3, DMTF1, USP43, ANKZF1, FNBP4, RNF214, GSK3B, SPEN, BRPF3, NXF1, MEX3A, SLC35E2B, UBXN7, RSRC2, FOXJ3, GTF2IP1, MAP4K4, EML4, USP24, CLK1, AIF1L, CCNL2, ZNF767P,
WDR19, TSTD2, SRRM2, AGAP4, WNK1, WDR48, RIMS3, ARHGEF19, FNBP1L, TNKS, NIPBL, RGL4, DAPK1, MAML1, BACH2, ZNF251, CASP9, MTERF2, NSD3, PNISR, SLC25A27, SUPT20H, TTC14, NBPF12, C2orf68,
YEATS2, TRIM67, PHF2, TMTC2, MARCHF6, DCAF5, DCP1A, MED13L, BAZ2A, RBPJ, LUC7L2, RAF1, ZNF318, RBM4B, IL18BP, DCAF12, CSRNP2, ADGRL2, NES, MED23, AGAP6, PUM1, CELF2, NCAM1, RBBP4,
UBR5, SRSF5, MTERF4, TFDP2, SORCS1, MAP3K7, PRRC2B, DENND5A, OGT, KDM3A, LMBR1L, RNPC3, SFPQ, SF3B1, TRA2A, UBXN2B, INTS3, MOB3B, AC240274.1, LUC7L, CLK4, KHNYN, ZNF827, SEMA6C, MARCHF8,
ZFC3H1, DDX17, HNRNPH1, ARK2C, ZNF740, MYSM1, CHD8, KDM4A, LRRN3, SMARCC2, DNAAF9, MTMR4, SOX4, FBXW2, MTCL2, NFIL3, HEYL, EHBP1, YTHDC1, EP400, ZNF300, KMT5B, CRACD, NKTR, CNOT6,
PTPRD, ANKRD10, MLLT10, TET3, KANSL3, TNRC6A, CHD4, SEMA6A, AFDN, PIK3C2B, FBXO11, DDX39B, MAGI1, CYP4F25P, PABPN1, PTPRO, RASA4, CCDC14, SREK1, RBM25, TUT4, SOX2, ZNF266, DCAF8, ZNF202,
TIA1, DCTN4, C2CD5, TRIM45, ARGLU1, TP53BP1, CUX2, AHSA2P, MAB21L1, AGPAT4, ANKRD50, MPHOSPH8, HP1BP3, PFKFB3, ANKHD1, TRIM33, USP42, NPR2, ARHGAP21, RIMKLB, ZIC2, NFRKB, ZCCHC14, CADM3, BRD2,
OSGEP, ZBTB39, ZNF641, NSD1, CXXC4, EPC2, YTHDC2, DYNC1LI2, KANSL1, YPEL1, DTX4, EPHB2, DENND11, ASCL1, GLI3, VPS8, ARHGEF7, SRSF11, PHF20L1, ATXN7L2, NWD2, ZKSCAN1, MAPK8, EZH2, TRIM24,
TFAP2C, RBM17, MYB, NREP, ZNF84, DNMT3B, RALGAPA2, ZNF778, NSG2, C9orf72, MSL1, ZNF140, SNRPGP10, STX16-NPEPL1, LDLRAD3, SEMA4D, ZBTB5, TMEM218, PAX6, LUC7L3, TUBE1, ZNF117, SRRM4, GOLGA2P7, TUT7,
SFSWAP, SH2D7, WDR26, SUDS3, CDK5RAP2, CCDC88A, CPSF7, BEND7, KLF12, ZFP62, MON2, HECTD4, KIDINS220, POU3F2, FAM117B, ODF2, NEUROG2, HNRNPK, KIAA0408, ZSCAN9, ZNF589, DCAF1, ERV3-1, NR2C1, ELOA,
RCOR3, VASH2, INTS8, HNRNPA2B1, MKRN1, MUM1, STON1, GATAD2B, AGO1, ZNF384, UBTD2, METTL3, EIF4G2, CCNI, HECTD2, LRP6, OGA, GRIP1, PCDH19, KIT, CCNL1, UPF3A, PTPRZ1, LRRTM2, STAG3L5P
